Relations of Homo sapiens SH2D2A in MSigDB transcription factor motif sets, through Pathway Commons

SH2D2A has its expression controlled by ATF6; CREB1; E4F1; ELF2; ESRRA; ETS2.